15466185-Table3
Homo sapiens, Harmonizome dataset GeneSigDB Published Gene Signatures

Study: PMID:15466185
Link: http://genesigdb.org/genesigdb/signaturedetail.jsp?signatureId=15466185-Table3
Set type: PubMedID
Association: gene-PubMedID associations by PubMedID of publication reporting gene signature
Measurement: association by data aggregation

Genes (7):
SPART, LMO7, ITM2B, ZIC2, SCEL, MAB21L1, STK24
